Gene set: Natural Killer cell - Thoracic Thymus
Species: Homo sapiens
Database: Enrichr library HuBMAP ASCTplusB augmented 2022
Set type: marker genes of a cell type
Resource: https://hubmapconsortium.github.io/ccf-asct-reporter/

Genes (107):
PDCD1, GPRIN3, LRRC2, CCRL2, ELAPOR1, DNPH1, KLRD1, LYPD3, COMMD6, PAXX, SIRPG, HACD4, SRGN, KLRG1, AOAH, TYROBP, C1orf162, NKG7, GPR171, RDH16, CARD16, CEBPE, GPR65, GIMAP4, IL23A,
IGFLR1, CD27, EFCAB5, TNFRSF9, GLB1L3, IL27RA, ARL17B, BLOC1S4, ISG15, FBXO15, ICAM2, CRTAM, BORCS7, AC245100.1, TC2N, TNFSF14, IFI6, CST7, C2orf15, XCL1, DRAXIN, CMC1, TSTD1, RWDD1, REX1BD,
XCL2, TRAPPC2B, LAG3, KLRB1, MICOS13, ATF7IP2, DUSP28, KLRF1, AKAP7, ODF2L, ACSL6, FBXO6, HAVCR2, PTGDR, MDS2, PRF1, MPZL2, CD244, ADTRP, ZNF683, CFAP221, HCST, KLRC1, PSMB9, SPINT2,
LY9, FCER1G, CD200R1, HOPX, AGMAT, STK17A, RTP4, ALOX5AP, PLAAT4, SLFN12L, TREX1, SLC9B1, KCNA7, HCAR1, S100B, GZMB, A1BG, NMB, FUOM, GNG4, GNLY, CRIP1, IFITM1, MEI1, PSMB1,
C2orf76, JAML, MPZL3, ACTR6, LIME1, TNFSF10, SH2D2A
